Transcription factor: Crebbp (CREB binding protein) (part 1 of 4)
Species: Mus musculus
Database: TFLink, small- and large-scale evidence

Targets (11843):
Nif3l1, Emc6, Ddx11, Tmem45a, Palb2, Nup37, Rpl35, Adpgk, Tomm20, Dcst1, Ccar2, Chst10, Efnb1, Kmt5b, Septin1, Rdh14, Chst11, Osbpl9, Dnai4, Skic8, Wdr59, Kptn, Nop10, Tollip, Yeats2,
Dusp1, Ift43, Exosc7, Mtpn, Rps3a1, Snx3, Scai, Spats1, Rpl30, Chpf, Rnpepl1, Sharpin, Gpr15lg, Birc6, Abcd1, Zbtb42, Sertad1, Tjp1, Hoxa10, Sft2d1, Amotl2, Rgs16, Skic2, Pigk, Mfsd1,
Ttf1, Cnksr1, Ldb3, Fam13b, Mpdz, Auts2, Per2, Tm9sf4, Bmpr1a, Tarbp2, Zfp410, Acat3, Lrriq4, Zbed4, Trappc11, Tgfbi, Polg2, Itfg2, Ess2, Ptpn9, Lctl, Cnr1, Ppid, Cdyl2, Fdft1,
Eed, Dnajc5, Dbil5, Aox4, Spryd4, Ints5, Hoxa3, Odf2, Trim16, Zswim8, Dnaja4, 9230112D13Rik, Armc6, Mtrr, Miga1, Nek9, Atp1a1, Nup42, Rai1, Klf2, Mdm2, Gm20604, Spata31e2, Usp10, Fbxw2,
Klhl17, Snrnp70, Hoxc6, Wars2, Cyp20a1, Bin3, Prr27, Ap1s2, Zbtb35, Acvr1b, Cetn3, Scrib, Bak1, Plpp1, Ubp1, Zc3h8, Fndc4, Rai2, Taz, Kctd9, Ptcd3, Prxl2b, B4gat1, Srrd, Samd4,
Gm10309, Traf6, Map1lc3a, Isy1, Tmem191, Zfp37, Tox, Ppm1f, Ybx1, Alkbh8, Gstz1, Nxph3, Mipol1, Ube3d, Mrps18b, Tmem128, Kif2c, Ddb1, Sp4, 4930583I09Rik, Satb1, Hmgcr, Celf5, Nck2, Gm3604,
Ptbp1, Pou4f1, Jak1, Cfdp1, Clint1, Unc5b, Tmed9, Dock1, Zfand3, Mogat1, Cttn, Gnl1, Plch2, Mamstr, Add3, Cntnap4, Ccnyl1, Svep1, Zfp1006, Tmem203, Agtrap, Frmd8, Comt, Mgat3, Rbm12b2,
Lin52, Xpnpep2, Cops5, St6galnac2, Inca1, Gnai1, Anapc2, Fkbp4, Cln3, Fadd, Creb3l2, Krtcap2, Coq4, Triobp, Acss2, Becn1, Hs3st3a1, Angel2, Rpgr, Bud31, Tmsb10, Pip4k2c, Zfp942, Tsacc, Mocos,
Tdp1, Des, Frg1, Prdm16, Vps72, Clasrp, Cbx1, Spast, Csnk1g2, Scfd1, Gtf2ird1, Asnsd1, Trap1, Dnajc1, Csrnp1, Tfap4, Rnase10, Clcn4, Ndufc1, Hdgfl2, Prdm4, Atp2b1, Tatdn1, Atr, Asb8,
Nectin2, Kctd7, Smurf1, Mmadhc, Rnf139, Slc17a5, Taf12, Kbtbd8, Rpl22, Exoc8, Rtf2, Pgk1, Runx1t1, Prpf3, Cth, Bet1, Aff1, AY074887, Robo2, Nr3c2, Iqcc, H2ac8, Rbmxl2, Rasl11b, Brk1,
Mrps15, Acot8, Rnf145, Dnajc18, Txndc17, Oasl2, Tpst1, Mlkl, Etfa, Tmem39b, Omd, Wdr26, Retsat, Papolg, Cox4i2, Igfals, Ssrp1, Pwwp3a, Orc5, Ilrun, Mcfd2, Aars1, Gnb1, Ccdc137, Ganab,
Kalrn, Tmem240, Fam53b, Abhd10, Klhdc10, Zbtb17, Zdhhc13, Larp7, Zfp827, Rps10, Ly6e, Rgcc, Slc19a2, Rbms2, Slc24a3, Hpdl, Isoc1, Rrp8, Ctdnep1, Ilkap, Snx1, Aplp2, Evi5, Zcchc17, Vps16,
Bicc1, Slc39a11, Lactb, Ankmy1, Mtmr4, Taf8, F3, Txlnb, Lsr, Spsb2, Top1, Asns, Cul4a, Sdc2, Gm14137, Bag1, Sf3b4, Mrps12, Cdc5l, Foxd2, Rbm14, Hibch, Casq1, Smg7, Sestd1,
Dok1, Psmb3, Las1l, Slc35a5, Gtf2a2, Lpar2, Rhebl1, Ap5b1, Vps26b, Agrn, Nfyc, Ppil6, Mettl13, Nedd4, Gripap1, Lamp2, Bod1, Abraxas2, Ring1, Gjb4, Col11a1, Fbl, Srsf2, Idh1, Prdx5,
Virma, Ccdc162, Serinc2, Fam228b, Ece1, Alpl, Mettl5, Xpnpep3, Ppp2r5b, Tars2, Pate2, Tacc1, Tmem67, L3mbtl3, Rgmb, Slc35e1, Adcy3, Etv4, Emc7, Gls, Cog5, Lonp1, Tnfaip3, Rbm25, Calm2,
Glrx3, Cryab, Trmt2b, Gm20441, Isg20l2, Atg2b, Ttc28, Fig4, Arhgef39, Bcl11a, Capn10, Clec12a, Golph3, Sec62, Abhd14b, Ccdc17, Irgm2, Gphn, Acap3, Mif, Lhx6, Ddx52, Fads2, Tcea1, Nr1d1,
Ptov1, Gm17482, Parl, Commd7, Ubqln1, Ikbkb, Zfr, Cnot11, Muc17, Ifngr2, Lin9, Coq10a, Bloc1s1, Pdia4, Afg2a, Anxa4, Gpatch1, Mucl2, Casp8ap2, Ccdc15, Sytl2, Prkcd, Arhgap23, Foxr1, Ssbp1,
Pus10, Mlx, Proc, Cfap36, Dmac1, Ccin, Gon7, Stat6, Mcpt8, Tbc1d7, Hnrnpul1, Ppp2ca, Avl9, Adamts4, Dnase2b, Cdc42ep3, Atp5f1d, Nt5c3, Chmp5, Vwc2l, Meltf, Slc3a2, Nceh1, Terb2, Cd34,
Fen1, Camkmt, Gosr1, Nes, Entpd1, Prdx6, Fdps, Trim39, Smim7, 9130008F23Rik, Phldb1, Vgf, Ttll13, Tm4sf5, Brinp1, Kifbp, Ca8, Ppp3r1, Mpo, Hoxd1, Rab28, Ndufa9, Get4, Fam98c, Aldh16a1,
Zfp868, Plekha1, Zfp93, Tmem175, Nudt19, Atp5f1c, Gpd1l, Sf3b1, Fzd7, Rictor, Rftn1, Tbc1d9, Cenpw, Snx33, Gm19684, Sf3a2, Ect2l, Exosc2, Pnn, Itgb1, Sil1, Agpat1, Ddx27, Anxa7, Syt1,
Msx3, Tusc2, Ubap2, Medag, Pcyt2, Cct6b, Med17, Dip2b, Pds5b, Cep95, Rhod, Arhgap35, Eif3f, Tifa, Smad7, Tmem119, Polr1has, Rpusd1, Ak5, Cfap184, Mavs, Ankrd60, Stard4, Piezo2, Grk4,
Fndc11, Rph3al, Ccdc167, Ikzf3, Peg3, Dennd2a, St3gal4, Adar, Snrpe, Nsdhl, Egln3, Tmem109, Neu1, Fut9, Sdccag8, Lman1, Dnajc22, Zfp667, Sulf1, Cnst, Pdk4, Galt, Ppp1r3e, Rnf38, Bcas2,
Asf1b, Dync1h1, Lsp1, Nprl2, P4ha1, Nr4a2, Atp7a, Washc3, Slc25a23, Clca3a1, Pxdn, E030025P04Rik, Rnps1, Dennd6a, Ifi211, Atf3, Dohh, Mtco2, Yipf2, Cpt1b, Etv5, Tmed10, Zkscan8, Zfp715, Kif7,
Gm26938, Srp14, Zdhhc24, Agl, Lpar6, Ncbp2as2, Pms2, Rabep2, Gata3os, Mgat4f, Cnp, Usf2, Gm12258, Madd, Tmem123, Saxo2, Cntrl, Peak1, Asf1a, Ddx21, Arap1, Ergic2, Vstm5, Asb7, Babam1,
Sgtb, Rars1, 1700069L16Rik, Kmt2e, Fez1, Npl, Nkiras1, Kcnd1, Apela, Hecw2, Arl16, Hspb6, Ate1, Fbxl22, Il13ra1, Faap20, Ttc16, Sun2, Dhrs3, Or7a40, Mpzl3, Mccc2, Smarca4, Akap8l, Ndnf,
Rbm43, Acaa2, Hexa, Galr2, Ngef, Ptch1, Hbegf, Trappc2l, Gper1, Or10j5, Srpra, Cep85, Ubl3, Kin, L2hgdh, Rnf113a2, Kdm4a, Taf4b, Cep70, Vps41, Echdc2, Hagh, Alx1, Nemp1, Card19,
Ints1, Rnf113a1, Sgip1, Dgkz, Cdc73, Lct, Zfp952, Ano5, Syngr1, Ssbp4, Gca, Nudt9, Nfxl1, Ppargc1b, 4933427D14Rik, Cyp4f13, Mageb3, Ubn1, Rnf32, Smim33, Rsl1, Acot13, Fzd9, Catip, Dux,
Pigyl, Rragd, Fryl, Cmtm4, Me2, Trpm1, 9930022D16Rik, Ccdc107, Atxn7l1, Vwa3b, Zfp462, Gm42957, Zfp398, Senp7, Asah1, Cd248, Psmd11, Gldc, Dcxr, Plaat1, Prx, Crbn, Septin7, Alkbh4, Gm6133,
Ppp2r3a, Raly, Zfp791, Fam89b, Sgcb, Map1lc3b, Ror1, Ccdc158, Wdr18, Clcf1, Tbrg1, Vangl1, Zcchc24, Hlcs, Ndufaf8, S1pr1, Sypl1, Cpne3, Dpm3, Mtcp1, Wdr11, Slc40a1, Gprin3, Nr4a3, Myadml2,
Cyb561a3, Atg4c, Fis1, Lamtor2, Arhgef9, Zfp174, Dusp6, Ifitm7, Mtmr10, Dbn1, Trim71, Spock2, Cp, Smu1, Eif2b3, Fmc1, Sik1, Mtch1, Adam9, Bptf, Oacyl, Ccdc47, Adamtsl2, Glrx2, Asph,
Csrp2, Ccdc112, Cecr2, Ranbp9, Pip4p1, Tysnd1, D17H6S53E, Ctnnb1, Ric8b, Ggn, Zswim6, Zfp111, Ube2d2a, Fam32a, Hnrnpm, Yju2, Btg1, Sh3bp5, Hmbs, Zfp512, Cdipt, Arap2, Mrps33, Tnfrsf11a, Pde1a,
Mlycd, Igsf10, H2bc21, Selenbp1, Ssbp3, Cpxm2, Ccdc159, Hivep2, Zfyve27, Rmi1, Dnaja3, Mier3, Bag4, Nmral1, Gm28036, Antkmt, Mettl2, Hnrnpu, Coq2, Tcirg1, Tln1, Map3k7, Mns1, Mrps23, Gtpbp8,
Ubap2l, Grb2, Hsdl2, D930048N14Rik, Fbxo34, Zfp276, Zfp560, Ap2a2, Gnai2, Spaca1, Dusp14, Pih1d2, Daam1, Lrig2, Fam219b, Ndufb7, Aldh3b2, Hnrnpul2, Nadk, Ang, Larp4, Nek1, Neil3, Prr33, Myh9,
Mmp14, Svip, Igf1, Ptpn4, Hps6, Fut8, Pknox1, Frmd4b, Zfp808, Tmem65, Aagab, Psd3, Tbc1d2, Oga, Lrguk, Ccdc33, Cisd3, Acap1, Brms1l, Hspb3, Golgb1, Cyp1b1, Kmt5a, Tmem209, Cenpi,
Cwf19l1, Tprn, Tgoln1, Fam43a, Lrmda, Metap1d, Tmem127, Ddc, Nfya, Eaf1, Uvrag, Masp1, Ndufb6, Mfsd2b, Rpl12, Zbtb47, Smn1, Kbtbd12, Pygl, Wfdc21, Ano9, Sod1, Cib1, Arhgap28, Ncald,
Vps13c, Ggnbp2, Padi3, Pgp, Megf10, Cpne2, Kctd18, Sstr5, Enoph1, Whr1, Ttll6, Neurl1b, Mylip, Fbln5, Rwdd2a, Ubr1, Dhcr7, Mc5r, Adam5, Nus1, Skil, Zmym6, Tbc1d12, Capn1, Lrp8,
Lrrtm1, Rufy1, Zc3h10, Nudt7, Thbs3, Spcs2, Septin5, Etv1, Cs, Neu2, Slc35d2, Hus1, Abcc4, Syt14, Ppp1r21, Tbc1d8, Psen2, Ttc7, Kpnb1, Nop56, Cdh2, Kcnmb4, Epdr1, Vps33a, Spata24,
Trub2, Pdzd11, Rft1, Klc1, Setd6, Mcf2l, Klc4, Msi2, Wdr82, Carnmt1, Psmg2, Zfp428, Slc35f6, Scrt1, Nfatc4, Nup188, H2ac18, Mylpf, Psmb10, Tdg, Hs6st1, Fam227b, Mrpl35, Arid5a, Rps21,
Kdm3a, Cry1, Anxa11, Iqsec1, Ttc9b, Trmo, Ubald1, Rnf208, Parm1, Gm43738, Rab23, Zfp146, Ephb4, Mau2, Suv39h2, Epb41l2, Zfat, Siah1b, Ctbs, Pde3b, Angptl4, Pmepa1, Zscan21, Nkapd1, Mtbp,
Pnma1, Slc4a11, Fpgt, Ctdspl2, Tmem165, Ptpn7, Foxp2, Fosl1, Efcab6, Aim2, Rnase12, Cnpy4, Psmc2, Sike1, Rtl6, Mtrf1l, Nusap1, Dock7, Zcwpw1, Btbd2, Nxt2, Ago3, Myo19, Efcab10, Rab3d,
Kif1b, Zfp386, Poldip2, Tmem167, Wnt9a, Mrps9, Kcns3, Cep120, Rps20, Brme1, Spef2, Sgsm1, Lyrm7, Ccdc24, Nsg1, Hoxc10, Selenom, Nkrf, Poli, Zfp408, Plekha4, Zfhx4, Dynlt2b, Glp1r, Trio,
Ptprk, Kctd15, Strap, Mettl27, Polr1e, Fpgs, Olfm1, Naa10, B9d1, Tor1aip2, Cdca2, Chtf18, Gm20422, Kars1, Nqo1, Lrig1, Bcat1, Nfkbia, Cdk7, Angpt1, Tm9sf1, Hsf2, Pias1, Tmem147, Rnf39,
Megf8, Mef2d, Itgb7, A730049H05Rik, Il18r1, Brcc3, Ticam1, Per3, Macroh2a1, Mtmr12, Pou2f1, Teddm2, Glcci1, Ccdc30, Col13a1, Prkra, Veph1, Zfyve19, Dennd2b, Epo, Skor1, Mospd2, Dhx38, Zmiz1, Ajuba,
Frmd3, Pkd2l2, Pcgf2, Bop1, Pars2, Ccnf, Zfp286, Ptchd4, Rhof, Zfp316, Hdhd2, Tnks, Zkscan2, A630023A22Rik, Sardh, Col1a2, Pdzd9, Herc1, Tctn3, Hira, Sidt2, Polr2l, Zfp949, Hjurp, Dpf2,
Parg, Smc5, Map2k3, Scaf11, Pm20d2, Katnal1, Twist1, Trmt44, Rgs2, Gm20503, Cdh4, Efnb3, Rnf44, Ankrd28, Calr, Nab1, Zbtb5, Slc25a42, Strip1, Spata4, Cntnap5b, Sec22c, Vrk3, Dapk3, Ugt1a1,
Lipa, Serpinb6a, Amfr, Kcnh3, Arsk, Borcs6, Prkce, C1galt1c1, Zfp787, Ski, Orai3, Krtap4-13, Limk1, Rimbp2, Slc36a4, Gpx2, Blmh, Rnf144a, Slc7a5, Calm1, Dtl, Tmem186, Alg11, Zfp36, Cdk9,
Rrp1b, Elf3, Ap3m2, Plvap, Hif1a, Tut1, Mtor, Ing4, Prrg1, Rnd2, Sec22a, Zfp583, Actr6, Fign, Ptpa, Llph, Vcl, Adcy9, Pitpnm1, Kmt2a, 1700064H15Rik, Timm13, Malsu1, Rad54l2, Ccdc87,
Braf, Aicda, Ercc8, Unc79, Rps27, Klhl7, Rplp2, Tenm4, Pagr1a, Psmd3, Chd5, Csf2ra, Cdca8, Armcx3, Mrpl19, Trappc4, Wipf2, Eif3b, Tnfrsf22, Mccc1, Hnrnpr, Tchp, Slco3a1, Rsrc1, Sugt1,
Lipt2, Dnlz, Lasp1, Ankrd16, Mfhas1, Efhd2, Nsd3, Trafd1, Cytip, Pam16, Unc13a, Cd46, Ptprc, Intu, Atp5mc2, Lif, Rnf43, Mast3, Trim12c, N4bp2l2, Stx3, Trappc3l, Akr1a1, Rbm12b1, Rab31,
Mrpl2, Cpap, Yes1, Nacc2, Dhx33, Capzb, Mtg2, Rara, Eif4g1, Cited2, Nans, Nt5e, Rock2, Patj, Rpl37a, A4galt, Ripor2, Npcd, Zfp740, Ulk4, Mapk9, Pum2, Odad1, Fbxw17, Zfp597,
Mpped2, Atp6v1c1, Nova1, Fut1, Ublcp1, Bfar, Por, Ten1, Gprc5a, Cmtr2, Zmym3, Usp32, Zgrf1, Utp14b, Mxra8, Lox, Gm10762, Sbds, Zfp280d, Stag2, Snca, Afg1l, Gpam, Cog4, Basp1,
Spata17, Stkld1, Nup50l, Marcksl1, Ift172, Etv3, Cpa2, Ptgs2, Med13, Adss1, Utp23, Smarcd1, St3gal3, Alcam, Cilp2, Ttc21b, Hpgd, Lmo3, Rps6ka2, Cers5, Retreg2, D130043K22Rik, Cstf2t, Mad2l1bp, Plcb3,
Nuak1, Syap1, Tbc1d10b, Tmem54, Tescl, Ncapg, Manba, Sema4c, Rpl38, Blzf1, Gm11042, Negr1, Hps3, Gpr158, Mcts1, Alox5ap, Uhrf2, G430095P16Rik, Angel1, Pigp, Mpp1, Afg3l1, Ribc2, Ap1m1, Vps28,
Slc35b1, Nlrx1, Emc8, Hormad2, Ttll11, Erich1, Churc1, Liat1, Idh3g, Axdnd1, Snrnp25, Zbtb7b, Fgf14, Mrpl42, Lancl1, Selenoi, Rpl7l1, Zfp68, Mthfd1, Kdf1, Lrrn4cl, Rab11fip1, Glb1, Casp9, Nfil3,
Gm28047, Orc6, Deaf1, Frmd5, Med19, Zfp830, Fgfr1op2, Islr, Dnase1, Zfp598, Zc2hc1c, Haus4, Spp1, Ccser2, Ldhd, Kcng1, Oit3, Ccl25, Ssc5d, Mbtd1, Poldip3, Aptx, Cdx1, Gltp, Pfkfb2,
Snhg16, Atp5mf, Atg14, Pml, Mfsd11, Tex2, Coro1b, Sugp1, Tdp2, Lcmt1, Ambp, Psmd1, Rnf19b, Pdcd11, Gls2, Man2c1, Hsd17b14, Cldn5, Calr3, Hipk2, Trim67, B3galt4, Ptges, Ndor1, Pter,
Gins3, Dhcr24, Samd8, Eif4g2, Cmas, Tmem154, Apol7a, Ptgfrn, Gfer, Mideas, Gm10778, Shroom2, Hs3st3b1, Atpsckmt, Tnfaip8l1, Ssh1, Chd1, Cab39l, Acox1, Zfc3h1, 4930519G04Rik, Bhlhb9, Zfp566, Med27, Klhl14,
Miga2, Wipi1, Mat2a, Snx12, Abl2, Tmem40, Ska1, Vcf2, Slc22a15, Trappc13, Magi1, Gpn1, Ndufb8, Spag4, Tubd1, Mtif2, Tagln2, Eif4enif1, Slc29a3, Tpra1, Ssr4, Bspry, Olfml2b, Narf, Wbp2,
Wdr55, Ric8a, Rala, Plscr2, Cpt2, Gse1, Crybg2, Selenoo, Recql5, Sh3bp1, Slc12a4, Ntpcr, Lipt1, Ccdc93, Ercc3, Nosip, 1500011B03Rik, Gm19426, Krtap1-5, Mapkap1, Dcaf5, Phf5a, Tbc1d32, Cpm, Umps,
Nucks1, Prdm5, Ephb6, Pip4k2a, Sema6d, Dusp18, Trnt1, H2-Q10, U2af1l4, Rnf115, Zhx2, Atp5mj, Acot1, Krit1, Elavl2, Ddit4, Mettl14, Slc35a2, Nap1l4, Cox7c, Cdhr4, Cbfa2t3, Sdhaf3, Zfp623, Cst3,
F2r, Cnksr3, Senp6, E2f4, Slc35f1, Zbtb9, Rnf125, Gjb5, Hsf2bp, Ccdc174, Dctd, Dolpp1, Fam133b, Zfp27, Oas2, Ccdc14, Atg4d, Dcps, Sgo1, Slc35b3, Itfg1, Spag9, Cfap52, Prmt9, Riok3,
Rad50, Sass6, Thoc7, Slc6a8, Atg4b, Nop53, Gfus, Tnfrsf11b, Akap8, Arhgap19, Or2h1b, Ido1, Cse1l, Slc6a15, Mzt1, Grwd1, Vsx2, Serpina3i, Ilf2, Slc25a26, Creb5, Tpr, Csrnp2, Dusp28, Rabep1,
Trim47, Commd1b, A3galt2, Golt1b, Atl1, Nifk, Pex1, Tmem44, Cd320, Glud1, Prkag3, Irf8, Dcun1d5, Nme1, Ift70b, Ndrg2, Ect2, Slc10a2, Llgl1, Gtf2h2, Zfp710, Plekha7, AI987944, Ift38, Tcaf2,
Abcc1, Gem, Got1l1, Otub2, Letm2, Supv3l1, Acvrl1, Atm, Sox12, Mettl21a, 4930469K13Rik, D630036H23Rik, Lsm2, Sec61a2, Timmdc1, Rab33b, Klf5, Nbeal1, Npy1r, Klhl32, Atp6v1b2, Stk16, Gm26566, Tkt, Dpt,
Tbcd, Spink10, Ppfibp2, Stac3, Slc35b4, Golga5, Rln1, Tmem8b, Slc25a3, Zkscan6, Zfp182, Wdr1, Cdc37, Slc25a36, Mrnip, Ppp1r1a, Nmt2, Amer3, Dvl3, Micall1, Pwp1, Gga3, Tubb2a, Pgd, Zfp273,
Copb1, Rabgap1l, Sncaip, Sh3tc2, Ankrd6, Rassf8, Lipi, Pcp4l1, Max, Sdc1, Mpz, Tex19.1, Mgat4b, Dync1li2, Mmab, Lig4, Armc10, Acsl3, Cldn34c1, Sox6, Sf3a1, Smap1, Pop7, Trim69, Myg1,
Tnpo2, AU041133, Katna1, Clasp2, Birc5, Kcnj16, Tbce, Tcea3, Snx15, Plcb4, Hars2, Hspa8, Abhd17a, Zfp691, Gab1, Dnajc24, Crlf1, Ube2ql1, Lmtk3, Smim45, Arhgap4, Ifrd1, Mrpl9, Chst3, Znrf2,
Slc38a6, Dync1li1, Upk2, Boll, Zfp872, Pfdn5, Bicd2, Lhx3, Itga6, Gmeb1, Slc33a1, Slc25a13, Inpp1, Septin10, Slpi, Cox6b1, Dcun1d4, Mag, Arhgef11, Fyttd1, G6pc3, Kifc1, Fam149b, Fam53a, Ndufs5,
Stau1, Hrh3, Prpf4b, Repin1, Rfc2, Srrt, Pkp2, Spmip7, Zdhhc4, Kdm4d, Lsm11, Gabbr1, Nr1h2, Slc35a3, Ywhag, Ifnar1, Ryk, Rere, Tlcd2, Pla2g4a, Polr1f, Aig1, Cops8, H2ac15, H1f4,
Sh3gl3, Eif2ak2, Grin2b, Islr2, 1700056E22Rik, Myl3, Edem1, Gstm1, Arl10, Edrf1, Psma6, Fam110b, Zc3h15, Mt3, Galm, Il1rap, Ptbp3, Ltbp1, Aph1a, 4930507D05Rik, Kdm6a, Slc7a11, Ppp2r1b, Slc16a5, Capn9,
Uqcc6, Nptxr, Elmo1, Glis1, Hes2, Taf7, Shroom4, Maea, Rrm1, Nckap5, Oas1c, Hypk, Msantd2, Relb, Cdk20, Timcc, Usp51, Slc35e3, Sv2b, Tjap1, Gpr150, Insig2, Kbtbd2, Pcf11, Bmpr1b,
Mlh3, Szt2, Gad2, Gla, Ccn1, Atp5mk, Carmil1, Tec, Pigs, Mycbp, Zc3hc1, Rasgef1a, Timm50, Kdm1b, Cdk8, Bclaf3, Shld1, Rpl10a, Rabl3, Fzd10, Notch3, Ark2n, Grm8, Dlc1, Thap2,
Tmcc2, 4930408O17Rik, Asap3, Tppp3, Ash1l, Ube4b, Psme1, Ptprd, Rexo4, Tial1, Lrch1, Sde2, Pkmyt1, B230217C12Rik, Cimip5, Scaf8, Sys1, Saxo6, Shcbp1l, Cenph, Cramp1, Icam1, Dlx4, Ampd3, Sec11a,
Prr15l, Cyp24a1, Ngf, Arhgef16, Rcn1, Scgb1c1, Ccdc6, Lefty2, Actr1b, Sox9, Myh7, Cfap97, Ado, Sap30l, Mettl6, Slc38a10, Gpr63, Cpsf1, Gcc1, Slc48a1, Tmco4, Lrp1, Tmem43, Cep295, Ak6,
Focad, Sprr1a, Rpsa, Or9s13, Mgll, Etv6, Dennd2c, Aplf, Bcap29, Cbx8, Tmppe, Ap2b1, Camk2g, Podxl, Dhx36, Mmachc, Arhgap42, Sbk1, Fkbp15, Rsad2, Mrps18a, Adrb2, Apoo, Meioc, Zfp346,
Pik3r2, Ints10, Adh5, Nos2, Tmem26, Zfp687, Zcchc14, Cyp4f18, Slc39a1, Prpf31, Tesk2, Rpp30, Thnsl1, Nup35, Lrrc24, Cbll1, Tcp1, Adra1b, Rad51ap2, Mrpl16, Pxmp4, Cep192, Nufip2, Mex3b, Tspan17,
Apool, Scnn1a, Zfp292, Cd4, Ehmt1, Gpr153, Apoh, Ppip5k1, Apobec3, Mafg, Ireb2, Mfn2, Fhod3, Vps8, Fam180a, Mocs3, Nsa2, Pdcl3, Traf2, Nars2, P3h2, Ubald2, Cdk15, Cmya5, Atg13,
Bbip1, Sema3c, Tesc, Hyal1, Dusp8, LTO1, Top2b, Sirt6, Pdxp, Naf1, Fam181b, Nr2c1, Ldaf1, Tnr, Prpf40a, Shkbp1, Lhb, Naa40, Scyl2, Zfp217, Pbx2, Rps16, Drc2, Ammecr1l, Wsb2,
Zfp825, Tll2, Acox3, Eogt, Ddx20, Cfap58, Lrrc8c, Csnk1d, Maml2, Ctdsp1, St6galnac4, Lpgat1, Vav3, Selenop, Dlec1, Ppcdc, Arl4c, Ttll9, Plscr1l1, Bcl7a, Rnf121, Lrtm2, Cptp, Enpp4, Smad6,
Kdsr, Acsl1, Cimap1b, Rdh13, Kat2b, Nsmce4a, Fam91a1, Hspa5, Kdm4c, Ofd1, Foxj1, Zfp169, Rrp7a, Trmt11, Slc9d1, Mims1, Rlim, Pan2, Atp6v1e1, Tulp2, Nipal3, Pnpo, Magt1, Plekha8, Sertad2,
Tmeff1, Mrpl50, Phf23, BC049762, Wdr4, H3-3a, Dhdds, H2ac4, Gmppb, Upp1, Zfp9, Cdk2ap2, Rassf6, Adck1, Dnajc12, Tgfbr1, Ccdc80, Gdi2, Hlf, Gm21985, Lamc3, Atrnl1, Dpy19l2, Ccna1, Nrn1,
Gm20449, Rsu1, Ttc27, Dclre1a, Arl8a, Pde4b, Osm, Ifi27, Col6a2, Slc16a3, Stk25, Rfxap, Rbm38, Spo11, Rhpn2, Bcorl1, Olig1, Pstpip1, Nek7, Xpo5, Ppp1r18, Zer1, Hdac1, Stap2, Pcx,
Dnajb14, Ndufaf3, Pdgfrb, Naa12, Rimklb, Msl3, Pheta2, Pla2g6, Cdyl, Gdf1, Tmem33, Esrp1, Stk11ip, Sae1, Tmem161b, Meig1, Foxo3, Jmjd7, Hsbp1, Rpl29, Ctbp1, Ndufaf2, Fancm, Abce1, Epb41l3,
Zfp94, Dyrk4, Trmt1, Il1r2, Eef1akmt2, T, Wwc2, Actn2, Il17d, Rwdd2b, Brd1, Prr11, St3gal2, Brip1, B4galt2, Rmdn1, Pcdh19, Hnrnpf, Rfng, Fhod1, Igf1r, Vkorc1, Sav1, Lmf1, Gm20479,
Aebp2, Mpst, Polr2i, Spaca7b, Ppp4r2, Azin1, Neil2, Zbtb8b, 9030612E09Rik, Pofut2, Pcif1, Rrn3, Kif3c, Tmem37, Bbs7, Dync2h1, Mrtfa, 1600014C23Rik, Brsk1, Map3k14, Ifitm1, Agpat4, Cfap46, Atp1b3, Dph5,
Rbm46, Bivm, Ctsc, Spns3, Nubp2, Tnnt1, Parn, Spag5, Sirt7, Arhgap29, Lemd3, Pex7, Bdkrb1, Lpcat3, Sergef, Slc4a1, Ergic3, Gab2, Mob1a, Rab10, Rasgef1b, Gm17174, Kpna6, Ccnt2, Sox8,
Pi4k2b, Zfyve26, Cfap20, Fam168b, Ppdpf, Cstdc2, Rpl9, Cend1, Hoxd10, Polb, Ambra1, Lrrc63, Hmbox1, R3hcc1l, Ccl27a, Sec11c, Abhd11, Gm11175, Tpbg, Tox3, Chadl, Rad9a, Myo6, Alg1, Ruvbl1,
Mmp28, Lypla1, Calcrl, Tmem218, Atp6v0a4, Sdhb, Slc30a9, Stt3a, Clspn, Rnf11, Gpc2, Or52r1, Traf5, Cspp1, Dnm1, Rab11fip3, Gucy1a2, Mis18a, Ints8, Dusp13, Pcmtd2, Lgals3bp, Hsd17b7, Stk17b, Lynx1,
Pkia, Tmem260, Prdm10, Misp3, Tnrc18, Zfp977, Foxj2, Rab29, Gbe1, Ift22, Ptgr2, Fads1, Nrip1, Gas2l1, Itm2c, Chordc1, Ormdl3, Nek11, Rpl11, Hmgn3, Shf, Bckdhb, Gm10306, Igkv1-35, Pkp3,
Psma5, Rnf20, Wrap53, Hectd3, Tmem204, Scap, Lonp2, Mtx1, Cnih4, Ranbp1, Ranbp17, Arf2, Nr0b1, Imp3, Obox6, Dnajc3, Rnf224, Mtus1, Mpp7, Mrpl4, Ydjc, Arhgef40, Chchd4, Isl1, Pim3,
Bicral, Kcnt1, Lgals1, Ptp4a2, Fgd6, Gm8113, Ankzf1, H2bc4, Cbr3, Zfp36l2, Smpd3, Hspa13, Hirip3, Nefh, Hoxa1, Abhd17c, Fcmr, Clec3b, Cyba, Nle1, Tmem143, Colec12, Slc25a10, Tmub1, Zfp593,
Krtap5-21, Wdcp, Nckipsd, Carns1, Zfp112, Pitpnb, Fbxl16, Tvp23a, Plxnb1, Cdc27, Hykk, Fem1c, Tmem107, Paip1, Stard7, Mga, Slc5a3, C1ra, Jagn1, Sack1h, Vps13a, BC024978, Zbtb45, Slc22a17, Gpx7,
Ndufa11, Erbb2, Slc9a9, B4galnt1, Gmnn, Usp16, Trim23, Slc19a3, Zfp212, Wasf1, Lmln, Ahnak, Cyb5b, Mdn1, Otud5, Lrrc51, Trmt9b, Cfap54, Crebbp, Alg6, Tsku, Them6, Irak3, Gpr88, Supt6,
Or6f2, Cep57, Polr1g, Asxl3, Atad3a, Pmel, Rtn4, Rbck1, Xkr8, Eeig2, Zfp81, Cdh3, Enpp1, Siva1, Arhgap26, Map7d1, Dcakd, Fam151b, Ttc39b, Mpnd, Crispld2, Zfp777, Arpc5l, Trim28, Fzd2,
Il10rb, Adat2, Dyrk1a, Gpr108, Efl1, Or3a1d, Stk36, Pdcd2, Mpv17l, Nasp, Mroh1, Patl1, Eif6, Vapb, Tubb2b, Btnl10, Ilk, Btbd3, Cldn22, Prkcsh, Slc15a1, Elovl6, Tecpr1, Ifi47, Pitx2,
Amhr2, Aldh3b1, Plcd3, Adgrl2, Usp19, Recql, H2bc7, Pla2g12a, Brd3, Fbh1, Mrfap1, R3hcc1, Nfix, Dusp10, Wdfy2, Grsf1, Zfp879, Kif22, Naxd, Psme4, Serac1, Ufd1, Tmem185a, Unc119, Lsm8,
Ogg1, Uqcrh, Dnajc17, B4galt3, Ifi44, Nlrp3, Gpn3, Dnajc4, Tbc1d17, Bnip3, Vill, Dock9, A330017A19Rik, Mydgf, Ergic1, Cdk5r1, Cttnbp2nl, Rom1, Numa1, Gid8, Myo1h, Trmt112, Kif20a, Sugct, Foxf1,
Gm6034, Dst, Tspyl5, Mgat5b, Mtnr1a, Nom1, Ubn2, Josd2, Leprotl1, Rps17, Prrx1, Aqr, Adcy7, Gimap7, Serpinb1a, Ankrd9, Prmt2, Napb, Cd9, Srpk2, Dusp7, Camkk1, Hmg20b, Fli1, Mtfr1,
Zfp536, Bmp1, Traj23, Defb15, Rab7, Ush1c, Esyt3, Rcbtb2, Ptbp2, Cpne8, Srsf10, Foxh1, Castor2, Ccbe1, Klhl26, Slc6a11, Trpv2, Zfp712, Gm10113, Prn, Svop, Sec14l1, Tbc1d8b, Rad51c, Mrpl38,
Aff4, Pcdh9, Ufl1, Nkx3-2, Nopchap1, Thap4, Akr1c14, Laptm4b, Zmynd19, Ehd3, Calcoco1, Ca14, Dnase2a, Wbp11, Prph2, Hmces, Bcas1, Alg14, Nisch, Nqo2, Psmg1, Ccdc85a, Ahcyl2, Cacng2, Dzip1,
Pax2, Dgat1, Ly6g6e, Spcs1, Wdpcp, Mlf2, Exog, Fam120a, Tm9sf2, Rfx4, Ppif, Cenpn, Usp39, Prr23a1, Cdip1, Lta4h, Zfp819, Capn12, Plod2, Plin2, Tango2, Snrpa1, Arsa, Topors, Poglut1,
Sh2d3c, Art5, Copz2, Chchd1, Srp19, Psmd9, Wars1, Zscan10, Wrnip1, Hsd17b4, Kif26b, Vezt, Xrcc1, Ercc4, Golim4, Ttpal, Ppt2, Ap5z1, Mien1, Gm14399, Fbxl8, Nol10, Exd1, Khk, Cep55,
Egfl7, Ccdc92, Dpm1, Il27ra, Psme2, Atp6v1g2, Dcdc2b, Kmt2b, Fmn2, Fam76b, Traf3ip2, Pcgf6, Abca14, Liph, Il34, Dlgap5, Pcolce, Rab1a, Mrpl53, Capn5, Dop1a, Psme3ip1, H6pd, Prpf8, Ssbp2,
Aldh18a1, Rccd1, Blcap, Lbhd1, Mboat2, Pcnp, Cog7, Txnip, Cdc42, Wasf2, Cluh, Ggt1, Pgap1, Pde5a, 4930544D05Rik, Ggct, Zfp763, Lpar1, Pth1r, Rnf166, Gdap1, Taf1b, Rbmxl1, Sorcs2, Btbd8,
Trp53inp2, Pde4d, Fmr1, Lrrc28, Ube2d1, Etnk1, Ythdc1, Rnf34, Slc38a12, Cnpy1, Tmem51, Prkar1a, Bckdha, Fam185a, Cflar, Bet1l, Pafah1b1, Sowahb, Septin9, Gpalpp1, Msi1, C730034F03Rik, Ist1, Cfap69, Nudt3,
Trex1, Mgat2, Cda, Gnl3, Hyou1, Asrgl1, Ptk2, Nipbl, Pspc1, Gm43552, Son, Rbm15, Slc16a13, Npy6r, Mex3d, Kirrel1, Ppp2r3d, Fgf7, Immt, Srsf11, Mapk3, Zbtb34, Cmtm3, Fbxw4, Klhl22,
Kcnk5, Arfgef2, Snx11, Ftl1, Dclk2, Lrrn3, Dmap1, Map4k4, Hp1bp3, Rnf135, Tmem184c, Alkbh7, Rtp4, Slc39a4, Snapc2, Washc2, Stim2, Fbxl17, Dars2, Mrpl32, Coro1a, Ap1g1, Mab21l1, Zfp46, Gm10447,
Syngr2, Ccdc102a, Hsd17b8, Prr7, Cachd1, Ttll12, Fem1b, Snx13, Xrcc6, Dab2ip, Krcc1, Cfh, Fam50a, Fmnl2, Uqcc3, Ythdf1, Slc7a4, Sdr39u1, Grn, Slc27a2, Pptc7, Ctla2b, Phactr1, Unc50, Slc6a17,
Sccpdh, Twnk, Usp36, Guk1, Snrpb2, Med24, Gm42674, Rpl39, Thsd7b, Atg16l2, Rab14, Trnp1, Sec61b, Chmp2b, Fbxl3, Myh11, Rhou, Ppil4, A930002H24Rik, Smad9, Arl4a, Rras2, Arpc3, Lamb1, Casp3,
Noc3l, Lancl3, Tfe3, Phactr2, Myl4, Acsl6, Ube2q2, Pacs1, Bmal1, Phc2, Zcchc4, Slc25a27, Cmklr1, Capza2, Yif1a, Zc3h12b, Tgs1, Magi2, Map3k8, Pdzd2, Nefl, Flywch1, Il23a, Grifin, Tmem87b,
Snrk, Drc1, Zfp341, Lins1, Rfc4, Impdh2, Pot1b, Pdlim5, Glmn, Sfxn1, Mark3, Pald1, Arpc1a, Snap29, Ranbp3, Bnip3l, Tmem160, Akap13, Hacd2, Ubr3, Ier2, Cyp2j9, Serpinb9, Ecsit, Tm9sf3,
Pnpla7, Polg, Gm10406, Sec31a, Cnot12, Hcn3, Syt7, Cdk5rap2, Mphosph10, Tsr3, Rb1cc1, Rasal1, Adamtsl3, Ttll5, Slc29a2, Commd4, Lmo2, Stat5a, Sbno1, Taf11, Fbxo7, Slc5a4a, Ppp1r8, Abl1, Ift54,
Nkx6-3, Kiaa1522, Aqp6, Zfp948, Taco1, Ebf1, Epb41l1, Bmi1, AW554918, Usp45, Nanos1, Asic1, Tmem120b, Ankrd13c, Fbxo30, Cers6, Tti2, Tmc8, Gspt1, Eif3i, Tedc2, Gm20458, Pten, Plppr2, Celf2,
Slc25a32, Dpp4, Cep135, Map4k5, Dennd1a, Rnf7, Ninl, Zfp513, Npc2, Ric1, Foxc2, Zdhhc8, Erap1, Wipi2, Cep44, Ptpn5, Coxfa4l3, Naglu, Mrm3, Sepsecs, Adat1, Kdm5b, Snrnp40, Ralgps2, Ubl5,
Grm2, Stk31, 1700003H04Rik, Usp3, Zfp12, Emd, Chchd7, Col11a2, Nrarp, Ctsh, Aprt, Xylt1, Apip, Itm2b, Tmco6, Naa80, Nfia, Crip2, Grhl1, Ptpn12, Tom1, Entpd5, Sox5, Rpl28, Gm13283,
Cby1, Uros, Ttc9, Dclk1, Ush1g, Ube2z, Cbx7, Zfp157, Ak3, Tyro3, Aloxe3, Pgm1, Snx4, Echdc3, Mat2b, 2700049A03Rik, Ube2g2, Prpf6, Bag2, Tle2, Taf1c, Sptlc1, Baiap2l1, AA474408, Sez6,
Efcab5, Pkd2, Dnm2, Ebpl, Slc11a2, Hexim2, Coro7, Stx2, Cox5b, Scd1, Cntnap2, Zxdc, Efcc1, Rpl13, Spef1, Mrpl28, Parpbp, Stard9, Hoxb9, Prkdc, Adi1, Pfas, Col15a1, Dctn6, D2hgdh,
Hormad1, Eif3j2, Zfp467, Dtx3, Tgif2, Taf6l, Gemin6, Tada2a, Klhl34, Adra1d, Map9, D930020B18Rik, Stx1a, Lipe, Slc10a6, Ankrd26, Fam174a, Cpsf7, Pitpna, Cask, Qtrt2, Zbtb8a, Tk1, Hadhb, Polr1c
